# mitochondrial DNA depletion syndrome 11

Organism: Xenopus laevis
Source: Alliance of Genome Resources disease annotations
Evidence codes: IEA electronic annotation

A mitochondrial DNA depletion syndrome that is characterized by onset in childhood or adulthood of progressive external ophthalmoplegia (PEO), muscle weakness and atrophy, exercise intolerance, and respiratory insufficiency due to muscle weakness, and has material basis in autosomal recessive inheritance of homozygous mutation in the mitochondrial genome maintenance exonuclease 1 gene on chromosome 20p11.

Associated genes (2):
- mgme1.L (mitochondrial genome maintenance exonuclease 1 L homeolog): implicated via orthology, IEA based on MGME1 (Hsa)
- mgme1.S (mitochondrial genome maintenance exonuclease 1 S homeolog): implicated via orthology, IEA based on MGME1 (Hsa)

Identifier: DOID:0080129
Synonyms: MGME1-related condition; MTDPS11; progressive external ophthalmoplegia-myopathy-emaciation syndrome
Parent terms: is a autosomal recessive disease; is a mitochondrial DNA depletion syndrome; is a ophthalmoplegia; is a mitochondrial myopathy
